# Pulmonary Cystic Fibrosis

Organism: Homo sapiens
Source: DisGeNET, curated associations
Class: Disease or Syndrome

Associated genes (9):
- CFTR (CF transmembrane conductance regulator): score 0.39; CTD; 15 papers
- TGFB1 (transforming growth factor beta 1): score 0.31; CTD; 0 papers
- ENG (endoglin): score 0.30; CTD; 1 papers
- FCGR2A (Fc gamma receptor IIa): score 0.30; CTD; 0 papers
- SCNN1A (sodium channel epithelial 1 subunit alpha): score 0.30; CTD; 2 papers
- SCNN1B (sodium channel epithelial 1 subunit beta): score 0.30; CTD; 2 papers
- SCNN1G (sodium channel epithelial 1 subunit gamma): score 0.30; CTD; 1 papers
- TNFRSF1A (TNF receptor superfamily member 1A): score 0.30; CTD; 1 papers
- DCTN4 (dynactin subunit 4): score 0.30; CTD; 1 papers

UMLS: C0392164
